Organism: Mus musculus
Source: miEAA, miRTarBase mature

microRNAs (2):
- mmu-miR-21a-5p
- mmu-miR-181a-5p

microRNA set: Tgfbi
